Organism: Xenopus tropicalis
Source: Alliance of Genome Resources disease annotations
Evidence codes: IEA electronic annotation

Associated genes (1):
- aifm1 (apoptosis inducing factor, mitochondria associated 1): implicated via orthology, IEA based on AIFM1 (Hsa)

Disease: X-linked deafness 5
A neuropathy characterized by childhood onset of auditory neuropathy and later onset of distal sensory impairment due to diffuse peripheral neuropathy that has material basis in hemizygous or homozygous mutation in the AIFM1 gene on chromosome Xq26.1.
Identifier: DOID:0111741
Synonyms: AUNX1; DFNX5; X-linked auditory neuropathy 1 with peripheral sensory neuropathy; X-linked auditory neuropathy with peripheral sensory neuropathy type 1; X-linked deafness 5 with peripheral neuropathy; X-linked HSAN with deafness
Parent terms: is a X-linked nonsyndromic deafness; is a X-linked recessive disease; is a vestibulocochlear nerve disease; is a Auditory Neuropathy
